# NONHSAG054120

Organism: Homo sapiens
Source: miEAA, NPInter mature

microRNAs (5):
- hsa-miR-455-3p
- hsa-miR-487b-3p
- hsa-miR-147b-3p
- hsa-miR-33b-3p
- hsa-miR-486-3p
